positive regulation of cell death (GO:0010942)
Caenorhabditis elegans, WormEnrichr library GO Biological Process GeneRIF

Set type: genes linked to the term through PubMed papers that mention both

Genes (11):
ced-3, sydn-1, daf-2, egl-1, pinn-1, ced-4, lst-4, ced-9, asm-3, dapk-1, age-1
